# TRIB3 (tribbles pseudokinase 3)

Organism: Homo sapiens
Source: KEA3, STRING library
Content: functional partners from STRING

Associated proteins (1473):
A1BG-AS1 AANAT AARS1 AARS2 AATF ABCG1 ABCG4 ABHD1 ABHD12 ABL1 ABL2 ABTB1 ACACA ACACB ACOT2 ACOX1 ACSL1 ACSL3 ACSL4 ACSL5 ACSL6 ACTB ACTG1 ACVR1 ACVR1B
ACVR1C ACVR2A ACVR2B ACVRL1 ADIPOQ ADM2 AGPAT5 AGTPBP1 AHI1 AHNAK AIF1 AIF1L AK2 AK3 AK4 AK7 AK8 AK9 AKR7A3 AKT1 AKT2 AKT3 ALDH1L2 ALK AMBRA1
AMHR2 AMN1 ANK1 ANK2 ANK3 ANKAR ANKDD1A ANKDD1B ANKEF1 ANKFY1 ANKHD1 ANKK1 ANKLE1 ANKMY2 ANKRA2 ANKRD1 ANKRD10 ANKRD16 ANKRD17 ANKRD18A ANKRD18B ANKRD2 ANKRD20A1 ANKRD20A2P ANKRD20A3P
ANKRD20A4P ANKRD22 ANKRD23 ANKRD24 ANKRD26 ANKRD27 ANKRD28 ANKRD29 ANKRD30A ANKRD30B ANKRD30BL ANKRD35 ANKRD36 ANKRD36B ANKRD36C ANKRD37 ANKRD39 ANKRD42 ANKRD44 ANKRD46 ANKRD49 ANKRD50 ANKRD52 ANKRD53 ANKRD54
ANKRD55 ANKRD6 ANKRD60 ANKRD61 ANKRD62 ANKRD63 ANKRD65 ANKRD66 ANKRD7 ANKRD9 ANKS1A ANKS1B ANKS3 ANKS4B ANKS6 APOBEC3A APOBEC3C APPL1 ARAF ARF1 ARF3 ARF4 ARF5 ARF6 ARHGAP10
ARHGAP26 ARHGAP42 ARID1B ARL1 ARL10 ARL11 ARL13B ARL14 ARL15 ARL16 ARL17A ARL17B ARL3 ARL4A ARL4C ARL4D ARL5A ARL5B ARL5C ARL6 ARL8A ARL8B ARL9 ARRDC1 ARRDC2
ARRDC3 ARRDC4 ARRDC5 ASB1 ASB10 ASB11 ASB12 ASB13 ASB14 ASB15 ASB16 ASB18 ASB2 ASB3 ASB4 ASB5 ASB6 ASB7 ASB8 ASB9 ASF1B ASNS ASPDH ASZ1 ATF3
ATF4 ATF5 ATF6 ATG4A ATG4B ATG4C ATG4D ATG5 ATG7 ATP10A ATP10B ATP10D ATP11A ATP11B ATP11C ATP13A1 ATP1A1 ATP1A4 ATP2A1 ATP2A2 ATP2A3 ATP2B2 ATP2C1 ATP2C2 ATP6V1A
ATP8A1 ATP8A2 ATP8B1 ATP8B2 ATP8B3 ATP8B4 ATR AURKA AXL BAG3 BARD1 BBC3 BCKDK BCL2 BCL2L1 BCL2L11 BCL3 BCL6 BECN1 BIRC5 BIRC6 BLK BMPR1A BMPR1B BMPR2
BMX BNIP3 BOLA2 BOLA2B BOLL BRAF BRCA1 BRSK1 BRSK2 BTK BUB1 BUB1B C2CD4D CA2 CAB39 CAB39L CABP1 CABP2 CABP4 CABP5 CABP7 CALB1 CALB2 CALM1 CALM2
CALM3 CALML3 CALML4 CALML5 CALML6 CALN1 CALR CAMKK1 CAMKK2 CARM1 CARS1 CARS2 CASKIN1 CASKIN2 CASP3 CASP4 CASP6 CASP8 CAT CBX4 CCDC144A CCL2 CCNA1 CCNA2 CCNB1
CCNB2 CCNB3 CCNC CCND1 CCNE1 CCNE2 CCNF CCNG1 CCNG2 CCNI CCNI2 CCNJL CCNO CCNP CDC14A CDC14B CDC20 CDC25A CDC25B CDC25C CDC42 CDC42BPA CDC42BPB CDC42BPG CDC45
CDC6 CDC7 CDCA5 CDCA8 CDH16 CDK1 CDK12 CDK13 CDK14 CDK15 CDK16 CDK17 CDK18 CDK19 CDK2 CDK3 CDK4 CDK6 CDK8 CDKN1A CDKN2A CDKN2B CDKN2C CDKN2D CDKN3
CEBPA CEBPB CEBPD CEBPG CEP72 CEP97 CERS6 CETN1 CETN2 CETN3 CFAP52 CHAC1 CHD9 CHEK1 CHEK2 CHP1 CHP2 CHRAC1 CHUK CIB1 CIB2 CIB3 CIB4 CIDEA CILK1
CILP CIRBP CISH CIT CITED2 CLK4 CLN8 CLXN CNBD2 CNR1 CNR2 CNTRL COP1 COQ8A COQ8B COX6A2 CPLANE2 CPLX2 CPT1A CPT1B CPT1C CREB1 CREB3 CREB3L2 CREB3L3
CREB3L4 CREBBP CRELD2 CSK CSNK1G3 CSNK2A1 CSNK2A2 CSNK2A3 CSNK2B CTH CTTNBP2 CXCL8 CYBB CYCS DAZL DCAF11 DDIT3 DDIT4 DERL1 DERL2 DERL3 DHCR24 DHRS3 DICER1 DIRAS1
DIRAS2 DIRAS3 DMGDH DMPK DNAAF1 DNAAF11 DNAJA1 DNAJA2 DNAJA4 DNAJB1 DNAJB11 DNAJB2 DNAJB4 DNAJB9 DNAJC10 DNAJC27 DNAJC3 DNAJC6 DNAL1 DOP1A DOP1B DPP10 DPP4 DRC3 DRC8
DROSHA DSTYK DUOX2 DUSP1 DUSP10 DUSP12 DUSP13B DUSP14 DUSP15 DUSP16 DUSP18 DUSP19 DUSP2 DUSP21 DUSP22 DUSP23 DUSP26 DUSP28 DUSP29 DUSP3 DUSP4 DUSP5 DUSP6 DUSP7 DUSP8
DUSP9 DYNC1H1 DYRK3 E2F2 E2F8 EDEM1 EDEM2 EDF1 EEF2 EFCAB11 EFCAB13 EFCAB3 EFCAB6 EFCAB7 EFCAB9 EFL1 EGF EGFR EGLN3 EGR1 EIF2A EIF2AK1 EIF2AK2 EIF2AK3 EIF2AK4
EIF2S1 EIF2S2 EIF4B EIF4E EIF4EBP1 EIF4G1 EIF4H EIF5A ELMO1 EMC1 ENC1 ENPP1 EPHA1 EPHA10 EPHA2 EPHA3 EPHA4 EPHA5 EPHA6 EPHA7 EPHA8 EPHB1 EPHB2 EPHB3 EPHB4
EPHB6 EPM2A ERAS ERBB2 ERBB3 ERN1 ERN2 ERO1A ERO1B ESM1 ESPL1 ESPN ESPNL EXOC6 EXOC6B EXOC7 FAAH FABP1 FAF1 FANK1 FASN FAU FBP2 FBXL12 FBXL13
FBXL14 FBXL15 FBXL16 FBXL17 FBXL19 FBXL22 FBXL3 FBXL4 FBXL6 FBXL7 FBXL9P FBXO39 FBXO42 FBXW9 FCRLA FEM1A FEM1B FEM1C FER FES FGD6 FGF21 FGFRL1 FGR FKBP10
FKBP11 FKBP4 FKBP5 FLCN FN1 FOS FOSB FOSL1 FOSL2 FOXA1 FOXA2 FOXA3 FOXC1 FOXC2 FOXD1 FOXG1 FOXH1 FOXM1 FOXN3 FOXO1 FOXO3 FOXP2 FOXR1 FOXR2 FRK
FRMPD3 FYN G6PC1 GABPB1 GABPB2 GADD45A GADD45B GAK GAPDH GAPVD1 GARS1 GAS7 GATA2 GATD1 GCG GCK GCLM GDF10 GDF15 GEM GIT2 GLIS1 GLIS3 GPD1 GPD1L
GPI GPN2 GPR22 GPR55 GPRC5A GRID2IP GRN GRTP1 GSK3A GSK3B GSTA1 GUCA1A GUCA1B GUCA1C H2AC18 H2AC20 H2BC21 H6PD HACE1 HAMP HASPIN HCK HDAC1 HDAC10 HDAC11
HDAC2 HDAC3 HDAC4 HDAC5 HDAC6 HDAC7 HDAC8 HDAC9 HECW2 HELZ2 HERPUD1 HIP1 HIP1R HK1 HK2 HLA-B HMOX1 HNRNPA0 HNRNPA1 HNRNPA1L2 HNRNPA2B1 HNRNPA3 HNRNPAB HNRNPC HNRNPCL1
HNRNPCL2 HNRNPD HNRNPDL HNRNPL HPCA HPCAL1 HPCAL4 HPRT1 HRAS HSF1 HSF2 HSF4 HSFX1 HSFX2 HSP90B1 HSPA1A HSPA4 HSPA5 HUS1 HUS1B HYOU1 IBTK IFFO1 IFIT3 IFRD1
IFRD2 IGF1R IGFBP1 IGSF9B IKBKB IKBKE IL6 ILK ILKAP IMP4 IMPDH1 ING3 INHBE INPPL1 INS INSIG1 INSR INSRR INVS IRAK1 IRAK2 IRAK3 IRAK4 IRF2BPL IRS1
IRS2 ISG15 ITK ITM2C ITPKB JAG1 JAK1 JAK2 JAK3 JUN JUND KANK1 KANK2 KANK3 KANK4 KCND1 KCND3 KCNIP1 KCNIP2 KCNIP3 KCNIP4 KDELR1 KDM2A KDM2B KDM6B
KDM7A KIDINS220 KLF10 KLF11 KLF15 KLF16 KLF4 KLF5 KLF9 KLHDC1 KLHDC10 KLHDC2 KLHDC7B KLHDC9 KNOP1 KRAS KRT18 KRT24 KSR1 KSR2 L1CAM LARS2 LCK LCN2 LDLR
LIMK1 LIMK2 LIPE LONP1 LONRF2 LPIN1 LRCH2 LRGUK LRRC23 LRRC43 LRRC46 LRRC49 LRRC56 LRRC61 LRRC9 LRRCC1 LRRIQ1 LRRIQ3 LRRK1 LRRK2 LTBP4 LTK LURAP1L LYL1 LYN
MALRD1 MAMDC4 MANF MAP1LC3B MAP2K1 MAP2K2 MAP2K4 MAP2K5 MAP2K7 MAP3K1 MAP3K10 MAP3K11 MAP3K13 MAP3K14 MAP3K19 MAP3K2 MAP3K20 MAP3K21 MAP3K3 MAP3K7 MAP3K9 MAPK1 MAPK11 MAPK12 MAPK13
MAPK14 MAPK15 MAPK3 MAPK4 MAPK6 MAPK7 MAPK8 MAST1 MATK MBP MBTPS1 MCM2 MCM3AP MCM5 MCM9 MCOLN2 MDM2 MED1 MED14 MERTK MET MEX3A MIB1 MIB2 MLKL
MLXIPL MOS MPHOSPH8 MRAS MROH2B MRPL12 MRPL44 MST1R MTHFD2 MTOR MTPN MUSK MYC MYH7 MYL1 MYL10 MYL11 MYL12A MYL12B MYL2 MYL3 MYL4 MYL5 MYL6 MYL6B
MYL7 MYL9 MYO18A MYO1C MYO3A MYO3B NACC1 NAP1L1 NAP1L2 NAP1L3 NAP1L4 NAP1L5 NAP1L6P NARS1 NCALD NCK2 NCOA1 NCOA2 NCOA6 NCS1 NDRG1 NEK2 NEK6 NFE2L2 NFKB1
NFKB2 NFKBIA NFKBIB NFKBID NFKBIE NFKBIZ NFYC NIBAN1 NKIRAS1 NKIRAS2 NKPD1 NME8 NOS3 NOTCH1 NOX4 NOX5 NPTX1 NQO1 NR1D2 NR2F6 NR4A1 NRARP NRAS NRBP2 NRIP1
NRSN2 NTRK1 NTRK2 NTRK3 NUDT12 NUP37 NUP98 NUPR1 NUSAP1 NWD2 NXPE2 NXPH4 OASL OCM OCM2 OGDH OGDHL OPHN1 OR10A7 ORC1 ORMDL3 OSGIN1 OXSR1 P4HB PA2G4
PAAF1 PASK PBK PCK1 PCK2 PCSK5 PCSK9 PDE4DIP PDIA3 PDIA4 PDIA6 PDIK1L PDK2 PDK3 PDK4 PDP1 PDP2 PDPK1 PDYN PEX11A PFKFB1 PFKFB2 PFKFB3 PFKFB4 PFKM
PHF2 PHF8 PHLDA2 PHLPP1 PHLPP2 PHPT1 PI4KA PI4KB PIDD1 PIGZ PIK3C2A PIK3C2B PIK3C2G PIK3C3 PIK3CA PIK3CB PIK3CD PIK3CG PKDCC PKMYT1 PKN1 PKN2 PKN3 PLCD4 PLEK
PLEK2 PLEKHH2 PLIN2 PLRG1 PMAIP1 PNPLA6 PNPLA7 POLD2 POLH POLI POLL POTEF PP2D1 PPARA PPARG PPARGC1A PPAT PPEF1 PPEF2 PPM1A PPM1B PPM1D PPM1E PPM1F PPM1G
PPM1K PPM1L PPM1N PPP1CA PPP1CB PPP1CC PPP1R12A PPP1R12B PPP1R12C PPP1R14C PPP1R15A PPP1R15B PPP1R16A PPP1R16B PPP1R27 PPP1R7 PPP2CA PPP2CB PPP2R2A PPP2R2B PPP2R2C PPP2R2D PPP2R5A PPP2R5B PPP2R5C
PPP2R5D PPP2R5E PPP3CA PPP3CB PPP3CC PPP3R1 PPP3R2 PPP4C PPP5C PPP5D1P PPP6C PPTC7 PRC1 PRDX1 PRDX2 PRDX4 PRG3 PRKAB1 PRKAB2 PRKACA PRKACB PRKACG PRKAG1 PRKAG2 PRKAG3
PRKAR1A PRKAR1B PRKAR2A PRKAR2B PRKCD PRKCE PRKCH PRKCI PRKCQ PRKCZ PRKDC PRKG1 PRKG2 PRKN PRKX PRND PRNP PRP4K PSAT1 PSMA3 PSMB10 PSMD10 PSMD2 PTEN PTK6
PTK7 PTPDC1 PTPN1 PTPRH PVALB PYGL RAB11A RAB11B RAB12 RAB14 RAB17 RAB25 RAB2A RAB2B RAB39A RAB39B RAB3IL1 RAB3IP RAB42 RAB4A RAB4B RABEPK RABGEF1 RABL2A RABL2B
RABL6 RAC1 RAC2 RAC3 RACK1 RAD1 RAD17 RAD21 RAD23A RAD23B RAD51 RAD54L RAD9A RAD9B RAF1 RAI14 RALA RALB RALY RALYL RAP1A RAP1B RAP2A RAP2B RAP2C
RASD1 RASD2 RASL10A RASL10B RASL11A RASL11B RASL12 RBBP8 RBCK1 RBM3 RBM34 RBM4 RCC1 RCC2 RCVRN RELA REM1 REM2 RERG RERGL REV1 RFC5 RFXANK RGS2 RGS4
RHBDL3 RHEB RHEBL1 RHOA RHOB RHOBTB1 RHOBTB2 RHOBTB3 RHOC RHOD RHOF RHOG RHOH RHOJ RHOQ RHOT1 RHOT2 RHOU RHOV RIBC2 RICTOR RIDA RIOK3 RIPK1 RIPK2
RIPK3 RIPK4 RIT1 RIT2 RNASEL RND1 RND2 RND3 RNF20 RNF40 ROCK1 ROCK2 ROR1 ROR2 ROS1 RPL23A RPS6KB1 RPS6KB2 RPSA RPTOR RRAD RRAS RRAS2 RRM2 RRM2B
RSL1D1 RXRA SAC3D1 SBDS SCAND1 SCARB1 SCD SCGN SCUBE3 SCYL3 SDF2L1 SDHAF1 SDHC SEC61B SEL1L SEPTIN12 SEPTIN3 SEPTIN9 SERPINE1 SESN1 SESN2 SESN3 SFN SGK1 SGK2
SGK3 SH3PXD2A SH3PXD2B SHANK1 SHANK2 SHMT2 SIAH1 SIRPB1 SLAMF9 SLC15A5 SLC16A5 SLC1A4 SLC1A5 SLC1A7 SLC20A1 SLC25A51 SLC27A6 SLC29A1 SLC2A10 SLC2A12 SLC2A13 SLC2A2 SLC2A4 SLC2A6 SLC2A8
SLC30A1 SLC38A2 SLC3A2 SLC6A9 SLC7A1 SLC7A11 SLC7A3 SLC7A5 SLF1 SLIRP SMAD3 SMARCD3 SMG1 SMURF1 SMURF2 SNCAIP SNX1 SNX16 SNX2 SNX30 SNX4 SNX7 SNX8 SOD2 SOD3
SORCS1 SORCS3 SOX13 SOX4 SOX5 SOX6 SOX9 SPATA21 SPATA4 SPO11 SPTLC3 SQSTM1 SRC SRCIN1 SRD5A1 SREBF1 SREBF2 SRMS SRPK1 SRPK2 SRPK3 SRSF10 SRSF12 SRXN1 SSH1
SSH2 SSH3 SSR1 SSR2 STAT1 STAT3 STC2 STK32A STK32B STK32C STK35 STK38 STK38L STK39 STK40 STRADA STRADB STX11 STX2 STXBP1 STXBP2 STXBP3 STYX STYXL1 STYXL2
SURF6 SUZ12 SYK SYVN1 TAB1 TANC1 TANC2 TBC1D2 TBC1D2B TBC1D30 TBK1 TBL1X TBL1XR1 TCEAL1 TCIM TDRD10 TEC TEN1-CDK3 TESC TESK1 TESK2 TFAP2D TGFBR1 TGFBR2 TGS1
THEM4 TLR2 TLR4 TMEM132E TMTC2 TNF TNFRSF10B TNFRSF12A TNFSF10 TNKS TNKS2 TNNC1 TNNC2 TNNI3K TNS1 TNS2 TNS3 TNS4 TONSL TOR1A TOR1B TP53 TP53I3 TP53INP1 TPTE
TPTE2 TRA2A TRA2B TRAF2 TRIM21 TRIM23 TRIM63 TRIP12 TRNAU1AP TRPA1 TRRAP TSC1 TSC2 TSPAN4 TSSK4 TTC28 TUBB TUBB1 TUBB2A TUBB2B TXK TXN TXNIP TXNRD1 TYK2
TYRO3 UACA UBB UBBP4 UBC UBD UBE2S UBL4A UBL4B UBQLN1 UCP2 UCP3 ULK1 ULK2 ULK3 ULK4 UPK2 USH1G USP1 USP16 USP20 USP32 USP4 USP6 VAC14
VAPB VEGFA VRK1 VRK3 VSNL1 WARS1 WDR13 WDR26 WDR27 WDR31 WDR38 WDR45 WDR45B WDR49 WDR5 WDR59 WDR5B WDR88 WDR90 WEE1 WEE2 WNK1 WSB1 WSB2 XBP1
XRCC6 XRN1 XRN2 YARS1 YES1 YTHDF1 YTHDF2 YTHDF3 YWHAB YWHAE YWHAG YWHAH YWHAQ YWHAZ ZAP70 ZC3H14 ZCRB1 ZFAND1 ZFAND4 ZFP90 ZFPM1 ZNF341 ZNF512B
